microRNA set: TBX4
Species: Homo sapiens
Database: miEAA, miRTarBase mature

microRNAs (27):
hsa-miR-1277-5p, hsa-miR-142-3p, hsa-miR-181a-5p, hsa-miR-190a-3p, hsa-miR-1914-5p, hsa-miR-20b-3p, hsa-miR-3137, hsa-miR-329-3p, hsa-miR-362-3p, hsa-miR-3667-3p, hsa-miR-3941, hsa-miR-4455, hsa-miR-4724-3p, hsa-miR-4789-5p, hsa-miR-5011-5p, hsa-miR-574-5p, hsa-miR-578, hsa-miR-603, hsa-miR-6073, hsa-miR-6083, hsa-miR-6128, hsa-miR-648, hsa-miR-6505-5p, hsa-miR-6757-3p, hsa-miR-6867-5p,
hsa-miR-7152-5p, hsa-miR-8485
